CNTFR-CLCF1 complex
Homo sapiens, Gene Ontology annotations

A protein complex that is composed of two soluble ciliary neurotrophic factor receptor alpha subunits (product of the CNTFR gene) and two molecules of cardiotrophin-like cytokine factor 1 (product of the CLCF1 gene). The complex is secreted into the extracellular space.

Identifier: GO:0097059
Parent terms: is a extracellular protein-containing complex
Aspect: cellular component
Evidence codes: IBA biological aspect of ancestor; IDA direct assay

Genes annotated directly (2):
- CLCF1 (cardiotrophin like cytokine factor 1): part of, IDA PMID:11285233; IBA
- CNTFR (ciliary neurotrophic factor receptor): part of, IDA PMID:11285233; IBA
